microRNA set: serotonin biosynthetic process (GO:0042427)
Species: Homo sapiens
Database: miEAA, GO Annotations indirect mature

microRNAs (1):
hsa-miR-145-5p
